GO term: tRNA pseudouridine synthase activity
Species: Bos taurus
Database: Gene Ontology annotations
Description: Catalysis of the reaction: tRNA uridine = tRNA pseudouridine. Conversion of uridine in a tRNA molecule to pseudouridine by rotation of the C1'-N-1 glycosidic bond of uridine in RNA to a C1'-C5.
Identifier: GO:0106029
Synonyms: transfer ribonucleate pseudouridine synthetase activity; transfer RNA pseudouridine synthetase activity; tRNA-pseudouridine synthase activity; tRNA-uridine isomerase activity; tRNA-uridine uracilmutase activity
Parent terms: is a pseudouridine synthase activity; is a catalytic activity, acting on a tRNA
Child terms with annotated genes: tRNA pseudouridine(38-40) synthase activity (2); tRNA pseudouridine(55) synthase activity (3); tRNA pseudouridine(13) synthase activity (1); tRNA pseudouridine(32) synthase activity (1); tRNA pseudouridine(31) synthase activity (1); tRNA pseudouridine(38/39) synthase activity (1)
Aspect: molecular function
Evidence codes: IBA biological aspect of ancestor; IEA electronic annotation; ISS sequence or structural similarity

Genes annotated directly (7):
- PUS1 (pseudouridine synthase 1): enables, IBA; IEA
- PUS10 (pseudouridine synthase 10): enables, IEA
- PUS3 (pseudouridine synthase 3): enables, IBA
- PUS7 (pseudouridine synthase 7): enables, ISS; IEA
- RPUSD1 (RNA pseudouridine synthase domain containing 1): enables, IEA; ISS
- RPUSD2 (RNA pseudouridine synthase domain containing 2): enables, IEA
- RPUSD4 (RNA pseudouridine synthase D4): enables, ISS; IEA

Further genes annotated to more specific terms (3):
PUSL1, TRUB1, TRUB2
